# Connective Tissue Diseases

Organism: Homo sapiens
Source: DisGeNET, curated associations
Class: Disease or Syndrome

Associated genes (13):
- NOTCH1 (notch receptor 1): score 0.40; GENOMICS_ENGLAND; 1 papers
- COL9A2 (collagen type IX alpha 2 chain): score 0.31; GENOMICS_ENGLAND; 1 papers
- PKD1 (polycystin 1, transient receptor potential channel interacting): score 0.31; GENOMICS_ENGLAND; 1 papers
- PRDM5 (PR/SET domain 5): score 0.31; GENOMICS_ENGLAND; 1 papers
- ACVR1 (activin A receptor type 1): score 0.30; GENOMICS_ENGLAND; 0 papers
- COL9A3 (collagen type IX alpha 3 chain): score 0.30; GENOMICS_ENGLAND; 1 papers
- COL11A2 (collagen type XI alpha 2 chain): score 0.30; GENOMICS_ENGLAND; 1 papers
- PKD2 (polycystin 2, transient receptor potential cation channel): score 0.30; GENOMICS_ENGLAND; 0 papers
- TPSAB1 (tryptase alpha/beta 1): score 0.30; CTD; 1 papers
- PIEZO2 (piezo type mechanosensitive ion channel component 2): score 0.30; GENOMICS_ENGLAND; 1 papers
- ZNF469 (zinc finger protein 469): score 0.30; GENOMICS_ENGLAND; 1 papers
- SLC39A13 (solute carrier family 39 member 13): score 0.30; CTD; 2 papers
- FLCN (folliculin): score 0.30; GENOMICS_ENGLAND; 1 papers

UMLS: C0009782
